Organism: Mus musculus
Source: Alliance of Genome Resources disease annotations
Evidence codes: IEA electronic annotation

Associated genes (2):
- F2 (coagulation factor II): implicated via orthology, IEA based on F2 (Hsa)
- Plau (plasminogen activator, urokinase): marker via orthology, IEA based on PLAU (Hsa)

Disease: appendicitis
An appendix disease that involves inflammation and infection of the appendix caused by the blockage of the lumen with a small, hard piece of stool, a foreign body or worms. Mucus backs up in the appendiceal lumen, causing bacteria that live inside the appendix to multiply. The infection has symptom pain, in the upper abdomen initially and later in the lower abdomen, has symptom nausea, has symptom vomiting and has symptom fever.
Identifier: DOID:8337
Synonyms: acute appendicitis; acute appendicitis with generalized peritonitis; acute appendicitis with peritoneal abscess; Perforated Appendicitis; ruptured appendicitis
Parent terms: is a gastroenteritis; is a appendix disease; is a Intraabdominal Infections
